biotin import across plasma membrane
Candida dubliniensis CD36, Gene Ontology annotations

The directed movement of biotin from outside of a cell, across the plasma membrane and into the cytosol.

Identifier: GO:1905135
Synonyms: biotin import into cell
Parent terms: is a biotin transport; is a vitamin transmembrane transport; is a import across plasma membrane; is a carboxylic acid transmembrane transport
Aspect: biological process
Evidence codes: IEA electronic annotation

Genes annotated directly (1):
- CD36_28410 (uncharacterized protein): acts upstream of or within, IEA
